# pathologic fistula

Organism: Homo sapiens
Source: Enrichr library DisGeNET
Set type: genes associated with a disease
Resource: https://www.disgenet.org

Genes (20):
ACE AKT1 CTLA4 DKK1 DPEP1 ETS1 FAAH HSPA1B HSPA5 IL10 IL13 MAPK3 MMP3 MMP9 MYH14 NOD2 SNAI1 TGFB1 TNF UTS2
